Organism: Sus scrofa
Source: Gene Ontology annotations
Aspect: biological process
Evidence codes: IEA electronic annotation

Genes annotated directly (1):
- HAMP (hepcidin antimicrobial peptide): involved in, IEA

Further genes annotated to more specific terms (1):
ABCG5

GO term: negative regulation of intestinal absorption
Any process that stops, prevents or reduces the frequency, rate or extent of intestinal absorption.
Identifier: GO:1904479
Synonyms: down regulation of intestinal absorption; down-regulation of intestinal absorption; downregulation of intestinal absorption
Parent terms: is a negative regulation of digestive system process; is a regulation of intestinal absorption
Regulates: negatively regulates intestinal absorption
Child terms with annotated genes: negative regulation of intestinal lipid absorption (1)
